DISEASES Text-mining Gene-Disease Association Evidence Scores
Organism: Homo sapiens
Source: Harmonizome
gene-disease co-occurrence scores from text-mining biomedical abstracts

## mobius syndrome
OMIM mapping confirmed by DO. [SN]. (Human Disease Ontology, DOID_13501)
Genes: SOX14, FOXL2, SOX10, SOX9, SRY

## bagassosis
An extrinsic allergic alveolitis that is an industrial disease characterized by cough, difficult breathing, chills, fever, and prolonged weakness caused by the inhalation of the dust of bagasse containing thermophilic actinomycetes. (Human Disease Ontology, DOID_12522)
Genes: HM13, CASP9, IL1B

## cerebral arteritis
Genes: COL4A3, CD79A

## dieulafoy lesion
Genes: F8

## subglottis neoplasm
Genes: PDPN

## ophthalmomyiasis
A myiasis that involves parasitic infestation of Oestrus ovis larvae in the eye causing severe irritation, edema, and pain. (Human Disease Ontology, DOID_0050268)
Genes: HTRA2

## freemartinism
Genes: AMELY, AMELX, AMH, SRY, GNRH1, BMP15

## amusia
An agnosia that is a loss of the ability to recognize musical notes, rhythms, and intervals. (Human Disease Ontology, DOID_0060132)
Genes: GRN, PLAT

## ischemic fasciitis
Genes: CD68, CD34

## abcd syndrome
An autosomal recessive disease that is characterized by albinism, black lock, cell migration disorder of the neurocytes of the gut and sensorineural deafness and has_material_basis_in a mutation in the endothelin B receptor gene (EDNRB). (Human Disease Ontology, DOID_0050600)
Genes: EDNRB

## bronchial neoplasm
Genes: GPANK1, LAP3, POMC, PTH

## heterophyiasis
A parasitic helminthiasis infectious disease that involves intestinal infection by the parasite of the genus Heterophyes. The symptoms are diarrhea and colicky abdominal pain. Migration of the eggs to the heart, results in fatal myocardial and valvular damage. Brain can also be infected. (Human Disease Ontology, DOID_882)
Genes: SELE, GOT1, GOT2, ICAM1, CASP3

## haemonchiasis
A trichostrongyloidiasis that involves parasitic infection of the ruminant abomasum by nematodes of the genus Haemonchus resulting in anemia, dehydration, diarrhea and accumulation of fluid in the abdomen, gut wall, thoracic cavity and submandibular tissue. (Human Disease Ontology, DOID_3332)
Genes: GAST

## echinostomiasis
A parasitic helminthiasis infectious disease that involves parasitic infection of the intestine by Echinostoma species. The symptoms include nausea, vomiting, diarrhea, fever and abdominal pain. (Human Disease Ontology, DOID_1218)
Genes: ALB

## diencephalic neoplasm
Genes: TRPC6, GNRH1

## paraphimosis
Genes: NPTXR, NPPC, CAMP, SRCIN1, KLK3, CD34

## endocervicitis
Genes: LXN, CD68, CCL2

## cascade stomach
Genes: DLL3

## cd3epsilon deficiency
A severe combined immunodeficiency that is an autosomal recessive immunodeficiency caused by mutations in the gene coding for T-cell surface glycoprotein CD3epsilon chain precursors. Patients with CD3epsilon deficiency have a severe defect in the expression of the T-cell receptor CD3-complex. (Human Disease Ontology, DOID_0060017)
Genes: CD3D, CD3G, CD3E, TAL1, LMO1, CDKN2A

## ulcerative blepharitis
Genes: LTF, CP, LYZ, CD79A

## post-vaccinal encephalitis
Genes: HTRA1, POMC, MBP, CD4

## ascaridiasis
A parasitic helminthiasis infectious disease that involves infection of the intestine of humans and birds with nematodes of the genus Ascaridia. (Human Disease Ontology, DOID_3108)
Genes: ASPA, NELFCD, PLG, TGFB1

## otomycosis
A otitis externa which is a disease of the ear produced by the growth of fungi in the external auditory canal. It is characterized by inflammation, pruritus, scaling and severe discomfort. The most common fungi are Aspergillus niger and Candida albicans. (Human Disease Ontology, DOID_0050147)
Genes: CALM3, CALM2, CALM1, OR4F29, CD99, FLNA

## hordeolum
Hordeolum is a sequelae of infectious and parasitic disease consisting of an infection of the sebaceous glands at the base of the eyelashes. Styes are generally caused by a Staphylococcus aureus bacterial infection. (Human Disease Ontology, DOID_9909)
Genes: CA3, NDUFB8, ACRV1, CCL20, DNAH8

## phacolytic glaucoma
Genes: CTSD, CD68, VEGFA, IL2, IL6

## hypothalamic neoplasm
Genes: TRPC6, GNRH1

## gliofibroma
Genes: GFAP, MIB1, TP53, NF1

## parametritis
Genes: GIN1, CD59

## pylorospasm
Genes: GAST, MUC5B, SST, ERBB2

## acheiropody
OMIM mapping confirmed by DO. [SN]. (Human Disease Ontology, DOID_0050603)
Genes: LMBR1, ZP2, SHH

